KIF22 (Homo sapiens): relations recorded in curated interaction databases

KIF22 interacts with APEX1 (BioGRID) [PMID 34079125]; ASF1A (BioGRID) [PMID 34079125]; ATF1 (BioGRID) [PMID 26496610]; ATXN1 (IntAct/BioGRID) [PMID 23275563]; BCAR1 (BioGRID) [PMID 33001583]; BCL2L11 (IntAct/BioGRID) [PMID 26496610]; BIRC6 (IntAct/BioGRID) [PMID 26496610]; BRCA1 (BioGRID) [PMID 25184681]; BRD4 (BioGRID) [PMID 31239290]; C18orf21 (IntAct/BioGRID) [PMID 26496610]; C4A (BioGRID) [PMID 26496610]; C4B (IntAct) [PMID 26496610]; C4B_2 (IntAct) [PMID 26496610]; CAPZB (BioGRID) [PMID 35271311]; CCNB1 (IntAct/BioGRID) [PMID 26496610]; CCNF (BioGRID) [PMID 36114006]; CCNL2 (IntAct/BioGRID) [PMID 26496610]; CCT8L2 (BioGRID) [PMID 33961781]; CD2BP2 (IntAct/BioGRID) [PMID 26496610]; CDC14B (IntAct/BioGRID) [PMID 27880917]; CENPA (BioGRID) [PMID 34079125]; CEP350 (IntAct/BioGRID) [PMID 26496610]; CEPT1 (IntAct/BioGRID) [PMID 26496610]; CFTR (IntAct) [PMID 36012204]; CHFR (BioGRID) [PMID 19321445].
KIF22 interacts with CKAP2 (IntAct/BioGRID) [PMID 26496610, 35271311]; CNPY2 (IntAct/BioGRID) [PMID 28514442, 33961781]; COX5A (IntAct/BioGRID) [PMID 26496610]; CRK (IntAct) [PMID 17474147]; CTNNB1 (BioGRID) [PMID 27684187]; DDA1 (BioGRID) [PMID 37689310]; DNAI2 (BioGRID) [PMID 33961781]; E2F1 (BIND) [PMID 12808131]; EPB41L4B (IntAct/BioGRID) [PMID 26496610]; ESR1 (IntAct/BioGRID) [PMID 31527615]; ESR2 (BioGRID) [PMID 29509190]; FANCD2 (BioGRID) [PMID 31180492]; FOXE1 (IntAct/BioGRID) [PMID 25609649]; FOXL1 (IntAct/BioGRID) [PMID 25609649]; FOXM1 (IntAct/BioGRID) [PMID 25609649]; FOXQ1 (IntAct/BioGRID) [PMID 25609649]; FUS (IntAct/BioGRID) [PMID 26496610]; FZR1 (BioGRID) [PMID 33306668]; GDF9 (IntAct/BioGRID/HPRD) [PMID 16169070]; H1-4 (IntAct/BioGRID) [PMID 30021884]; H1-5 (IntAct/BioGRID) [PMID 30021884]; H2AC4 (BioGRID) [PMID 27248496]; H2AC8 (BioGRID) [PMID 27248496]; H2BC10 (IntAct/BioGRID) [PMID 25281560, 34079125]; H2BC12L (IntAct/BioGRID) [PMID 30021884].
KIF22 interacts with H2BC21 (BioGRID) [PMID 35271311]; H2BC3 (BioGRID) [PMID 27248496]; H2BC4 (IntAct/BioGRID) [PMID 25281560, 34079125]; H2BC6 (IntAct/BioGRID) [PMID 25281560, 34079125]; H2BC7 (IntAct/BioGRID) [PMID 25281560, 34079125]; H2BC8 (IntAct/BioGRID) [PMID 25281560, 34079125]; H3-3A (BioGRID) [PMID 36089195]; H3-3B (BioGRID) [PMID 36089195]; H3-4 (IntAct/BioGRID) [PMID 30021884]; H3C1 (IntAct/BioGRID) [PMID 25281560, 34079125, 36089195]; H3C10 (IntAct/BioGRID) [PMID 25281560, 34079125, 36089195]; H3C11 (IntAct/BioGRID) [PMID 25281560, 34079125, 36089195]; H3C12 (IntAct/BioGRID) [PMID 25281560, 34079125, 36089195]; H3C2 (IntAct/BioGRID) [PMID 25281560, 34079125, 36089195]; H3C3 (IntAct/BioGRID) [PMID 25281560, 34079125, 36089195]; H3C4 (IntAct/BioGRID) [PMID 25281560, 34079125, 36089195]; H3C6 (IntAct/BioGRID) [PMID 25281560, 34079125, 36089195]; H3C7 (IntAct/BioGRID) [PMID 25281560, 34079125, 36089195]; H3C8 (IntAct/BioGRID) [PMID 25281560, 34079125, 36089195]; H4C1 (BioGRID) [PMID 30804502]; H4C11 (BioGRID) [PMID 30804502]; H4C12 (BioGRID) [PMID 30804502]; H4C13 (BioGRID) [PMID 30804502]; H4C14 (BioGRID) [PMID 30804502]; H4C15 (BioGRID) [PMID 30804502].
KIF22 interacts with H4C16 (BioGRID) [PMID 30804502]; H4C2 (BioGRID) [PMID 30804502]; H4C3 (BioGRID) [PMID 30804502]; H4C4 (BioGRID) [PMID 30804502]; H4C5 (BioGRID) [PMID 30804502]; H4C6 (BioGRID) [PMID 30804502]; H4C8 (BioGRID) [PMID 30804502]; H4C9 (BioGRID) [PMID 30804502]; HMGN5 (BioGRID) [PMID 35271311]; HMGXB4 (IntAct/BioGRID) [PMID 26496610]; HNF4A (BIND) [PMID 14988562]; HNRNPCL2 (BioGRID) [PMID 33961781]; HSPA5 (BioGRID) [PMID 36042349]; IMMT (IntAct/BioGRID/HPRD) [PMID 16169070]; KIF14 (BioGRID) [PMID 31586073]; KNSTRN (IntAct/BioGRID) [PMID 26496610]; KPNA2 (BioGRID) [PMID 35271311]; KPNA3 (IntAct/BioGRID) [PMID 26496610, 28514442, 33961781, 35271311]; KPNA4 (IntAct/BioGRID) [PMID 26496610, 28514442, 33961781, 35271311]; KPNB1 (BioGRID) [PMID 35271311]; LIMS1 (IntAct/BioGRID) [PMID 26496610]; MAP1LC3B (BioGRID) [PMID 33545068]; MAP4 (BioGRID) [PMID 35271311]; MAPK14 (IntAct/BioGRID) [PMID 26186194, 28514442, 33961781]; MARCHF6 (IntAct/BioGRID) [PMID 26496610].
KIF22 interacts with MOB2 (BioGRID) [PMID 37536630]; MOV10 (BioGRID) [PMID 22658674]; MPDZ (IntAct/BioGRID) [PMID 26496610]; MYC (BIND/BioGRID) [PMID 12808131, 35013218, 36424410]; MYO1E (BioGRID) [PMID 35271311]; NCK1 (BioGRID) [PMID 35271311]; NECAP1 (BioGRID) [PMID 35271311]; NPM1 (IntAct/BioGRID) [PMID 30021884]; NR1D1 (BIND) [PMID 15604093]; NR2C2 (BioGRID) [PMID 30463901]; NUMA1 (BioGRID) [PMID 35271311]; NUPR1 (BioGRID) [PMID 32780723]; NXF1 (BioGRID) [PMID 22658674]; OBSL1 (BioGRID) [PMID 24711643, 31343991]; PARP1 (BioGRID) [PMID 34079125, 35271311]; PGM2L1 (IntAct/BioGRID) [PMID 26496610]; PHF21A (IntAct/BioGRID) [PMID 26496610]; PJA1 (IntAct/BioGRID/HPRD) [PMID 16169070]; PLEKHA4 (BioGRID) [PMID 31091453]; PPP1CC (BioGRID) [PMID 30344098]; PRC1 (BioGRID) [PMID 31586073]; PRNP (BioGRID) [PMID 36543142]; PSEN2 (IntAct/BioGRID) [PMID 26496610]; PSRC1 (IntAct/BioGRID) [PMID 26496610]; PTGES3 (BioGRID) [PMID 33961781].
KIF22 interacts with QKI (BioGRID) [PMID 33961781]; RARA (BioGRID) [PMID 30021884]; RBBP5 (BioGRID) [PMID 37689310]; RBM45 (IntAct/BioGRID) [PMID 26496610]; RHOA (BioGRID) [PMID 31871319]; RHOF (BioGRID) [PMID 31871319]; RND2 (BioGRID) [PMID 31871319]; RPL10 (IntAct/BioGRID) [PMID 26496610]; S100A2 (BioGRID) [PMID 33961781]; SFMBT1 (IntAct/BioGRID) [PMID 26496610]; SIAH1 (BioGRID/HPRD) [PMID 11146551]; SMARCB1 (BioGRID) [PMID 33961781]; SNX27 (BioGRID) [PMID 34315543]; SP110 (IntAct/BioGRID) [PMID 26496610]; STAT6 (IntAct/BioGRID) [PMID 26496610]; SVIL (BioGRID) [PMID 20309963]; TAF1 (BIND) [PMID 12808131]; TAF12 (IntAct/BioGRID) [PMID 26496610]; TBC1D15 (IntAct/BioGRID) [PMID 28514442, 33961781]; TEAD2 (IntAct/BioGRID) [PMID 25609649]; TP53 (BioGRID) [PMID 32807901]; TRIM67 (BioGRID) [PMID 36215168]; USP47 (IntAct/BioGRID) [PMID 28514442, 33961781]; UTP23 (IntAct/BioGRID) [PMID 26496610]; UTP4 (IntAct/BioGRID) [PMID 26496610].
KIF22 interacts with VRK1 (BioGRID) [PMID 35271311]; WDCP (IntAct/BioGRID) [PMID 26496610]; WEE2-AS1 (BioGRID) [PMID 36168628]; ZNF330 (BioGRID) [PMID 34079125]; ZNF668 (IntAct/BioGRID) [PMID 26496610]; ZRANB1 (BioGRID) [PMID 35944360]; ZYG11B (IntAct/BioGRID) [PMID 28514442].